Organism: Homo sapiens
Source: Harmonizome dataset GO Molecular Function Annotations 2025
Set type: molecular function
Association: gene-molecular function associations from curated gene annotations
Measurement: association by literature curation

Genes (46):
- CACNG1 (calcium voltage-gated channel auxiliary subunit gamma 1)
- PRKG1 (protein kinase cGMP-dependent 1)
- FKBP1B (FKBP prolyl isomerase 1B)
- CACNG4 (calcium voltage-gated channel auxiliary subunit gamma 4)
- REM1 (RRAD and GEM like GTPase 1)
- CABP5 (calcium binding protein 5)
- MICU3 (mitochondrial calcium uptake 3)
- SLC30A1 (solute carrier family 30 member 1)
- ITPR1 (inositol 1,4,5-trisphosphate receptor type 1)
- PHPT1 (phosphohistidine phosphatase 1)
- NPY (neuropeptide Y)
- RRAD (RRAD, Ras related glycolysis inhibitor and calcium channel regulator)
- CABP2 (calcium binding protein 2)
- STIM1 (stromal interaction molecule 1)
- PDE4B (phosphodiesterase 4B)
- MCUB (mitochondrial calcium uniporter dominant negative subunit beta)
- CALM1 (calmodulin 1)
- FKBP1A (FKBP prolyl isomerase 1A)
- NANOS1 (nanos C2HC-type zinc finger 1)
- CACNB3 (calcium voltage-gated channel auxiliary subunit beta 3)
- PACSIN3 (protein kinase C and casein kinase substrate in neurons 3)
- STIM2 (stromal interaction molecule 2)
- NPY2R (neuropeptide Y receptor Y2)
- STIMATE (STIM activating enhancer)
- RASA3 (RAS p21 protein activator 3)
- GMNN (geminin DNA replication inhibitor)
- TNNI3 (troponin I3, cardiac type)
- CABP4 (calcium binding protein 4)
- CACNG6 (calcium voltage-gated channel auxiliary subunit gamma 6)
- SGK3 (serum/glucocorticoid regulated kinase family member 3)
- AMBP (alpha-1-microglobulin/bikunin precursor)
- NRXN1 (neurexin 1)
- MICU2 (mitochondrial calcium uptake 2)
- SGK1 (serum/glucocorticoid regulated kinase 1)
- CALM2 (calmodulin 2)
- SRI (sorcin)
- MICU1 (mitochondrial calcium uptake 1)
- CACNB1 (calcium voltage-gated channel auxiliary subunit beta 1)
- REM2 (RRAD and GEM like GTPase 2)
- NRXN2 (neurexin 2)
- CABP1 (calcium binding protein 1)
- CACNG8 (calcium voltage-gated channel auxiliary subunit gamma 8)
- PDE4D (phosphodiesterase 4D)
- CACNG7 (calcium voltage-gated channel auxiliary subunit gamma 7)
- YWHAE (tyrosine 3-monooxygenase/tryptophan 5-monooxygenase activation protein epsilon)
- CAV3 (caveolin 3)

Gene list: calcium channel regulator activity
Modulates the activity of a calcium channel. (Gene Ontology, GO_0005246)
Link: http://amigo.geneontology.org/amigo/term/GO:0005246
